Organism: Homo sapiens
Source: miEAA, miRTarBase mature

microRNAs (8):
- hsa-miR-6889-5p
- hsa-miR-3162-3p
- hsa-miR-181c-3p
- hsa-miR-6777-5p
- hsa-miR-542-5p
- hsa-miR-15b-5p
- hsa-miR-7151-5p
- hsa-miR-6777-3p

microRNA set: TBR1
